endo-1,4-beta-xylanase activity
Aspergillus nidulans FGSC A4, Gene Ontology annotations

Catalysis of the endohydrolysis of (1->4)-beta-D-xylosidic linkages in xylans.

Identifier: GO:0031176
Parent terms: is a xylanase activity
Aspect: molecular function
Evidence codes: IBA biological aspect of ancestor; IDA direct assay; IEA electronic annotation; IMP mutant phenotype

Genes annotated directly (5):
- ANIA_02356 (endo-1,4-beta-xylanase): enables, IBA; IEA
- ANIA_07401 (protein xlnE): enables, IBA; IEA
- xlnA: enables, IDA PMID:16844780; IDA PMID:8787417; IMP PMID:8787417; IEA
- xlnB: enables, IEA
- xlnC: enables, IDA PMID:16844780; IBA; IEA
